Disease: Charcot-Marie-Tooth disease X-linked dominant 6
Species: Homo sapiens
Database: Alliance of Genome Resources disease annotations
Description: A Charcot-Marie-Tooth disease X-linked that has material basis in mutation in the PDK3 gene on chromosome Xp22.
Identifier: DOID:0110207
Synonyms: CHARCOT-MARIE-TOOTH NEUROPATHY, X-LINKED DOMINANT, 6; CMT6X; CMTX6; X-linked Charcot-Marie-Tooth disease type 6
Parent terms: is a Charcot-Marie-Tooth disease type X; is a X-linked dominant disease
Evidence codes: IAGP association of genotype and phenotype

Associated genes (1):
- PDK3 (pyruvate dehydrogenase kinase 3): implicated, IAGP
